# Frontal Cortical Atrophy

Organism: Homo sapiens
Source: Harmonizome dataset DisGeNET Gene-Disease Associations
Set type: disease
Association: gene-disease associations curated from genetic association studies
Measurement: genetic association by data aggregation from genome-wide association and other genetic association studies

Atrophy of the frontal cortex. (Human Phenotype Ontology, HP_0006913)

Genes (8):
C9orf72, CYB5A, CYB5R3, MEF2C, PARS2, PCDH19, POMT2, VCP

Link: https://www.disgenet.org/browser/0/1/0/C4024965
